Organism: Caenorhabditis elegans
Source: WormEnrichr library GO Molecular Function AutoRIF Predicted zscore
Set type: genes predicted for the term from their co-expression with genes already linked to it

Genes (200):
vps-25, Y106G6H.8, air-1, try-1, Y39B6A.13, pigc-1, fbxa-215, nuaf-3, K08E5.4, arle-14, szy-4, sws-1, nfyc-1, F22E5.17, metl-18, C27F2.9, metl-9, D2030.7, mrps-14, ZK1010.10, F33H2.2, rip-1, cogc-2, mrps-18.C, meg-2,
clec-159, Y53C10A.6, Y74C10AL.2, R10D12.8, F58H1.8, cct-5, B0205.5, gna-2, mom-2, fsn-1, H27A22.1, ZC308.4, prel-1, kbrl-1, F18A1.7, cutc-1, K08E4.3, C33F10.4, B0464.9, exos-8, trm-61A, rgs-8.1, M110.3, mff-1, Y18D10A.11,
W05F2.3, C25H3.14, C48B4.9, mob-1, mmab-1, H05C05.4, trmt-10C.1, inx-7, mrpl-48, rgs-8.2, bath-36, orai-1, madf-8, ggtb-1, ztf-9, ztf-3, F10G7.5, lelo-1, glrx-22, H14A12.3, trcs-1, ril-2, F17C8.8, F59C6.12, lab-2,
apc-10, chil-16, sedl-1, pcm-1, rpoa-12, F30F8.1, C49A9.10, spo-11, nsun-4, idi-1, vkmt-1, abhd-12, melo-2, K04F10.3, R05G9.3, dsbn-1, F46C3.7, spn-4, spsb-2, T14B4.3, snpc-1.1, Y39A1A.20, wht-2, skpt-1, B0304.2,
zfp-2, C16C8.4, trpp-3, ZK973.11, Y57E12AL.1, F26F4.9, F26F4.12, urb-1, T10E9.2, W02F12.4, Y59H11AR.6, nhr-71, vps-22, R02D5.8, tag-52, B0041.8, nhr-20, acl-11, pid-1, Y54G11A.3, R12C12.6, trpp-5, rnf-5, C30F12.4, C56A3.4,
inx-14, F41G4.5, erh-1, Y49E10.4, nhr-102, F49H6.15, him-5, unc-69, Y106G6H.14, rmd-1, C47E12.2, syp-2, mtp-18, Y46B2A.2, ugtp-1, F07H5.10, Y46H3C.5, gras-1, F14D2.15, ZK1127.3, R193.1, vps-33.2, acl-9, mfsd-13.1, zyg-11,
dvc-1, srdf-3, bath-39, fbxa-101, T25B9.8, jtr-1, ZK816.3, cec-3, rgs-9, F54D5.2, F32D8.5, fbxc-50, use-1, mif-3, puf-6, zipt-11, D1014.4, F08F3.6, Y50D4C.6, zhit-1, nstp-10, C43E11.12, rom-1, mtx-1, Y55F3AM.9,
F10E7.6, mex-6, immp-2, Y53C12A.10, mxl-1, pqn-51, pho-5, cic-1, C45G9.2, pzf-1, hil-4, R148.4, arl-5, F53H4.4, R144.6, C25H3.17, atg-10, T09B9.1, ceh-49, Y4C6A.3, B0025.4, tbc-12, haf-1, Y47G6A.25, Y49E10.25

Set: zinc ion binding (GO:0008270)
